# mmu-miR-15a

Organism: Mus musculus
Source: miRecords validated targets

Validated targets (6):
- Slc12a2 (solute carrier family 12, member 2): PMID 19416898
- Cldn12 (claudin 12): PMID 19416898
- Ccnd1 (cyclin D1): PMID 19723889
- Bdnf (brain derived neurotrophic factor): PMID 19416898
- Bcl2 (B cell leukemia/lymphoma 2): PMID 20445066
- Ccnt2 (cyclin T2): PMID 21740905
